skeletal muscle thin filament assembly
Bos taurus, Gene Ontology annotations

The aggregation, arrangement and bonding together of proteins to form the actin-based thin filaments of myofibrils in skeletal muscle.

Identifier: GO:0030240
Parent terms: is a actin filament organization; part of skeletal myofibril assembly
Aspect: biological process
Evidence codes: IBA biological aspect of ancestor; IEA electronic annotation; ISS sequence or structural similarity

Genes annotated directly (4):
- ACTA1 (actin alpha 1, skeletal muscle): involved in, ISS; IBA; IEA
- ACTA2 (actin alpha 2, smooth muscle): involved in, ISS
- PROX1 (prospero homeobox 1): involved in, IEA
- TCAP (titin-cap): involved in, IBA
